Organism: Homo sapiens
Source: Enrichr library BioPlex 2017
Set type: proteins that physically interact with the named protein or belong to its complex
Resource: http://bioplex.hms.harvard.edu/

Genes (15):
AURKA, DEF8, FRMD1, IQCN, KLK5, PKD1L1-AS1, PRG2, PRKN, RASL10B, TAFA3, TRIM41, TRMT2A, WNT4, WNT7A, ZNF550

Set: PASK
